Organism: Mus musculus
Source: Gene Ontology annotations
Aspect: biological process
Evidence codes: IMP mutant phenotype

Genes annotated directly (2):
- Lyst (lysosomal trafficking regulator): acts upstream of or within, IMP (occurs in mast cell) PMID:624833
- Srgn (serglycin): involved in, IMP PMID:15231821

GO term: mast cell secretory granule organization
A process that is carried out at the cellular level which results in the assembly, arrangement of constituent parts, or disassembly of a secretory granule in a mast cell. A secretory granule is a small subcellular vesicle, surrounded by a membrane, that is formed from the Golgi apparatus and contains a highly concentrated protein destined for secretion.
Identifier: GO:0033364
Synonyms: mast cell secretory granule organisation
Parent terms: is a secretory granule organization
Child terms with annotated genes: protein localization to mast cell secretory granule (1)
